Relations of Homo sapiens LINC00598 in curated interaction databases, through Pathway Commons

LINC00598 interacts with BAP1 (BioGRID) [PMID 28339037].